CD markers
Homo sapiens, Human Protein Atlas

Genes (384):
VCAM1, CD82, CSF3R, ITGAX, NECTIN3, TREM1, SLAMF8, FAS, ITGB2, CD300E, CD55, CDH5, CEACAM1, IL9R, CTLA4, CSF1R, ITGAE, CCR2, MUC1, KIR3DL1, TNFSF13B, PSG1, TLR6, IL5RA, MCAM,
IL13RA2, MME, ITGAM, CD9, LAMP3, INSR, CD300LG, TLR3, CD7, NCR1, THY1, MSR1, ADAM17, SIRPA, SIGLEC6, CD8A, CCR4, MS4A1, KIR3DL2, DPP4, ITGA3, JAG1, FGFR4, SDC1, CD80,
TNFRSF8, CD163, IL17RA, GYPB, CLEC4D, CXCR6, CD3D, ITGAL, IGF1R, IL3RA, FCGR3B, CD101, CCR6, IL10RB, SLAMF7, CD72, ADGRE2, CD52, LY9, CD180, CXCR3, PDGFRB, SLAMF6, CD244, ITGB1,
IL12RB1, KEL, CD200, ENPP1, ICAM3, CD300LF, CD3G, CD320, PROCR, CD74, TNFSF10, MST1R, TNFRSF13B, SEMA7A, FCRL2, IL4R, SELPLG, EVI2B, CDH2, GYPA, TNFSF8, LIFR, CD46, ITGA2B, TEK,
ALCAM, CD1C, SIGLEC1, KIR2DL3, ICOSLG, CCR3, CD34, CD28, BTN3A1, ACE, CCR7, ITGA1, CD96, LILRA4, ART1, FCGR2B, KIT, CD160, ICAM1, CCR8, MRC2, LAMP2, ICAM2, CD248, PLXNC1,
CD40LG, CD1D, NT5E, FCRL4, CCR1, CD38, BMPR1A, LILRA1, ANPEP, CD48, FCRL1, LY75, CRTAM, CD58, ENG, KIR2DL1, IL2RG, IL2RA, CD164, IL13RA1, ADGRE5, FASLG, EPCAM, TLR4, LILRA5,
FCGR3A, GP9, TNFRSF10C, ABCG2, CDCP1, SELP, CD84, PI16, FCRL5, TFRC, CD22, CD109, TNFRSF17, C5AR1, CD247, LILRB3, IL6R, CEACAM8, CLEC7A, DDR2, SLC3A2, ATP1B3, IL2RB, ICAM4, FCGR2A,
IL18RAP, ABCB1, SPN, CD19, IL1R1, CXCR5, DDR1, ITGA5, SEMA4D, ITGB3, CD302, LILRB2, FZD9, BST1, IL10RA, CD2, FCGR1A, PECAM1, FGFR3, LRP1, ICOS, RHD, BST2, NGFR, CEACAM5,
CD36, ALK, TNFRSF11A, IL6ST, PTPRJ, LAIR2, FZD10, CD24, TNFSF4, PRNP, CR2, FCAMR, ITGAD, CLEC4C, NECTIN2, LILRA2, LAMP1, LILRB5, GP1BA, CD70, CD79A, TNFRSF1A, CD276, CD69, MELTF,
SLC44A1, NCR2, PDCD1, TNFRSF10A, CD6, IGF2R, BCAM, SELL, CD209, F3, ART4, CD4, MRC1, TNFRSF1B, IL7R, CDH1, ITGA2, CR1, SIGLEC8, FCAR, SIGLEC5, CD274, CD8B, CD79B, CLEC10A,
L1CAM, CD68, TNFRSF21, CD53, ITGB4, PLAUR, IL21R, CD300LD, CD47, CD3E, CD226, ITGA4, PTPRC, GP5, THBD, IGLL1, CD300LB, KDR, PDGFRA, FZD4, HAVCR2, KLRD1, CD14, CD33, HMMR,
LEPR, CD1E, FCRL3, CCR9, KLRC2, KLRC1, GGT1, ENPP3, TNFRSF14, CSF2RB, CXCR4, TNFRSF9, TLR10, MPL, FGFR2, CD1B, SIRPG, CD40, CD5, RHCE, SELE, LAIR1, CD300C, ENPEP, CD81,
TNFRSF4, IFITM1, ADAM8, ITGAV, FLT3, IGSF8, GP1BB, TLR1, TLR8, RHAG, CXCR2, KLRB1, S1PR1, CSF2RA, ERBB2, SLAMF1, TLR2, HAVCR1, ADAM10, TNFSF13, CD151, KIR2DL4, GYPC, BTLA, LILRB4,
CEACAM3, IL1R2, IL15RA, TSPAN7, CLEC4A, PTGDR2, JAM2, TNFRSF10D, TNFRSF18, FGFR1, LAG3, IL18R1, NCAM1, CD59, CD27, CD300A, TNFRSF13C, ACKR1, PVR, CCR5, FCER2, CD163L1, CLEC12A, PDCD1LG2, KLRK1,
CD99, NECTIN1, CXCR1, TNFRSF12A, CD1A, CD44, F11R, ENTPD1, SLC4A1, NCR3, TLR9, SDC2, BSG, PTGFRN, SIRPB1, NRP1, IFNGR1, SIGLEC7, ITGA6, TNFSF11, CD207, CD83, CLEC9A, CLEC4M, CD37,
BMPR1B, TNFSF14, PROM1, CD63, CD86, CEACAM6, TNFRSF10B, CD93, VPREB1
